Organism: Homo sapiens
Source: Harmonizome dataset GO Cellular Component Annotations 2025
Set type: cellular component
Association: gene-cellular component associations from curated gene annotations
Measurement: association by literature curation

Genes (8):
- DDX39B (DExD-box helicase 39B)
- LSM2 (LSM2 homolog, U6 small nuclear RNA and mRNA degradation associated)
- LSM4 (LSM4 homolog, U6 small nuclear RNA and mRNA degradation associated)
- LSM3 (LSM3 homolog, U6 small nuclear RNA and mRNA degradation associated)
- LSM5 (LSM5 homolog, U6 small nuclear RNA and mRNA degradation associated)
- LSM7 (LSM7 homolog, U6 small nuclear RNA and mRNA degradation associated)
- LSM6 (LSM6 homolog, U6 small nuclear RNA and mRNA degradation associated)
- LSM8 (LSM8 homolog, U6 small nuclear RNA associated)

Gene set: U6 snRNP
A ribonucleoprotein complex that contains small nuclear RNA U6. (Gene Ontology, GO_0005688)
Link: http://amigo.geneontology.org/amigo/term/GO:0005688
